# astral microtubule organization

Organism: Saccharomyces cerevisiae S288C
Source: Gene Ontology annotations
Aspect: biological process
Evidence codes: IMP mutant phenotype

A process that is carried out at the cellular level which results in the assembly, arrangement of constituent parts, or disassembly of astral microtubules, any of the spindle microtubules that radiate in all directions from the spindle poles.

Genes annotated directly (3):
- BUD6 (formin-mediated actin nucleation enhancer): involved in, IMP PMID:22608510
- NUD1 (Nud1p): involved in, IMP PMID:11101520
- SPC72 (gamma-tubulin complex subunit SPC72): involved in, IMP PMID:12970190

Further genes annotated to more specific terms (1):
STU1

Identifier: GO:0030953
Synonyms: astral microtubule organisation
Parent terms: is a spindle organization; is a cytoplasmic microtubule organization
Child terms with annotated genes: astral microtubule depolymerization (1)
